maternal hyperglycemia
Homo sapiens, DisGeNET, all sources

UMLS: C4020778
Class: Disease or Syndrome

Score below 0.1, mostly text-mined (8):
GCK LEP BAAT MYD88 NOS2 NOTCH1 SLC2A1 TLR4
